Set: Vas_deferens
Species: Homo sapiens
Database: Enrichr library Jensen TISSUES
Set type: genes or proteins expressed in a tissue or cell type
Resource: http://tissues.jensenlab.org/

Genes (41):
- TRIM33 (tripartite motif containing 33)
- KNG1 (kininogen 1)
- P2RX1 (purinergic receptor P2X 1)
- EDN3 (endothelin 3)
- PYY (peptide YY)
- SLC45A2 (solute carrier family 45 member 2)
- HRH1 (histamine receptor H1)
- EHMT1 (euchromatic histone lysine methyltransferase 1)
- DLD (dihydrolipoamide dehydrogenase)
- TAC3 (tachykinin precursor 3)
- TACR2 (tachykinin receptor 2)
- CNR1 (cannabinoid receptor 1)
- ADORA1 (adenosine A1 receptor)
- XK (X-linked Kx blood group antigen, Kell and VPS13A binding protein)
- SESN1 (sestrin 1)
- RNASEH2B (ribonuclease H2 subunit B)
- DBH (dopamine beta-hydroxylase)
- RPIA (ribose 5-phosphate isomerase A)
- WDTC1 (WD and tetratricopeptide repeats 1)
- AKR1B10 (aldo-keto reductase family 1 member B10)
- TRIM13 (tripartite motif containing 13)
- OPRM1 (opioid receptor mu 1)
- OXT (oxytocin/neurophysin I prepropeptide)
- PSENEN (presenilin enhancer, gamma-secretase subunit)
- AP1B1 (adaptor related protein complex 1 subunit beta 1)
- CFTR (CF transmembrane conductance regulator)
- PTGER3 (prostaglandin E receptor 3)
- TACR1 (tachykinin receptor 1)
- AQP9 (aquaporin 9)
- TAC1 (tachykinin precursor 1)
- HTR7 (5-hydroxytryptamine receptor 7)
- OPRL1 (opioid related nociceptin receptor 1)
- P2RY2 (purinergic receptor P2Y2)
- PDYN (prodynorphin)
- NPY (neuropeptide Y)
- POMC (proopiomelanocortin)
- ADRA1B (adrenoceptor alpha 1B)
- AKR1B1 (aldo-keto reductase family 1 member B)
- PNOC (prepronociceptin)
- ENTPD2 (ectonucleoside triphosphate diphosphohydrolase 2)
- CLEC2B (C-type lectin domain family 2 member B)
